MRPL12
Homo sapiens, miEAA, NPInter mature

microRNAs (5):
- hsa-miR-3065-3p
- hsa-miR-340-5p
- hsa-miR-4258
- hsa-miR-4291
- hsa-miR-4323
